Organism: Homo sapiens
Source: miEAA, NPInter mature

microRNAs (6):
- hsa-miR-125a-3p
- hsa-miR-1305
- hsa-miR-221-3p
- hsa-miR-222-3p
- hsa-miR-3159
- hsa-miR-377-3p

microRNA set: KLHL4
